Organism: Homo sapiens
Source: miEAA, NPInter mature

microRNAs (6):
hsa-miR-132-3p, hsa-miR-212-5p, hsa-miR-371a-3p, hsa-miR-409-5p, hsa-miR-489-3p, hsa-miR-542-3p

microRNA set: RP11-56B16.4
